# long-chain fatty acid omega-hydroxylase activity

Organism: Canis lupus familiaris
Source: Gene Ontology annotations
Aspect: molecular function
Evidence codes: IEA electronic annotation

Catalysis of the reaction: an omega-methyl-long-chain fatty acid + O2 + reduced [NADPH--hemoprotein reductase] = an omega-hydroxy-long-chain fatty acid + H+ + H2O + oxidized [NADPH--hemoprotein reductase]. A long-chain fatty acid has an aliphatic tail containing 13 to 22 carbons.

Genes annotated directly (3):
- CYP1A1 (cytochrome P450 family 1 subfamily A member 1): enables, IEA
- CYP2U1 (cytochrome P450 family 2 subfamily U member 1): enables, IEA
- CYP4V2 (cytochrome P450 family 4 subfamily V member 2): enables, IEA

Identifier: GO:0102033
Parent terms: is a fatty acid omega-hydroxylase activity
